Organism: Homo sapiens
Source: miEAA, NPInter mature

microRNAs (9):
- hsa-miR-1306-3p
- hsa-miR-212-5p
- hsa-miR-329-3p
- hsa-miR-362-5p
- hsa-miR-375-3p
- hsa-miR-3978
- hsa-miR-503-3p
- hsa-miR-542-3p
- hsa-miR-92a-2-5p

microRNA set: RP11-498C9.2
